# ANAKINRA

Organism: Homo sapiens
Source: DGIdb

Targets (9):
- SAA1 (serum amyloid A1): NCI
- GHRL (ghrelin and obestatin prepropeptide): NCI
- CP (ceruloplasmin): NCI
- IL1R1 (interleukin 1 receptor type 1): inhibitor; ChEMBL, ClearityFoundationClinicalTrial, NCI, TEND, TTD, TdgClinicalTrial
- NOS1 (nitric oxide synthase 1): NCI
- NLRP3 (NLR family pyrin domain containing 3): NCI, PharmGKB
- HLA-DRB1 (major histocompatibility complex, class II, DR beta 1): PharmGKB
- SFTPA1 (surfactant protein A1): NCI
- IL1R2 (interleukin 1 receptor type 2): inhibitor; ClearityFoundationClinicalTrial, TEND
